hsa-miR-4656
Homo sapiens, Enrichr library miRTarBase 2017

Set type: experimentally supported targets of a microRNA
Resource: http://mirtarbase.mbc.nctu.edu.tw/

Genes (71):
DCAKD, PHF19, CNBP, LAPTM5, HLA-B, MED28, PKM, PLXND1, SKI, RAD54L2, ABCG8, FADS6, BARX2, POM121C, MAFG, ORC6, BCL7B, ADCY9, RAB5B, SPTBN2, ZBTB7A, MTHFSD, CASP10, TMEM91, SLC12A7,
DMRT2, PRORP, SLC7A1, DRP2, SLC10A3, ADGRL1, IFITM3, SLC39A11, COX6B1, FOLR1, GDE1, HIF1AN, PCSK9, TAF8, FBXO25, PEX26, ELK1, SLC35H1, MAP1S, SH3BP4, PPP2CA, RNF4, SEMA3F, TRIM28, AKT1S1,
FGF19, SOX4, FBXW8, KLF13, NFASC, ZSCAN25, CLDN4, UBALD2, SLC2A8, FSCN1, FAM151B, TIAL1, CCNF, PMEPA1, COL1A1, POU2F3, TIMM8B, INAFM1, KBTBD12, AOC1, MCRIP2
